GO term: protein localization to bicellular tight junction
Species: Mus musculus
Database: Gene Ontology annotations
Description: A process in which a protein is transported to, or maintained in, a location within a bicellular tight junction.
Identifier: GO:1902396
Synonyms: protein localisation in tight junction; protein localisation to tight junction; protein localization in tight junction
Parent terms: is a protein localization to cell-cell junction
Aspect: biological process
Evidence codes: IEA electronic annotation; IMP mutant phenotype; ISO sequence orthology

Genes annotated directly (6):
- Actg1 (actin, gamma, cytoplasmic 1): involved in, IEA; ISO
- Actn4 (actinin alpha 4): involved in, IMP PMID:18332111
- Cdh5 (cadherin 5): involved in, IEA; ISO
- F11r (F11 receptor): involved in, IEA; ISO
- Flna (filamin, alpha): involved in, ISO
- Tjp1 (tight junction protein 1): involved in, ISO
